MP_FAILURE_OF_HEART_LOOPING
Mus musculus, MSigDB 2026.2.Mm, Mammalian Phenotype Ontology

failure of the primitive heart tube to loop asymmetrically during early development

Exact source: MP:0004251

Members (41):
Aldh1a2 Bcor Ccm2 Ddx11 Disp1 Eng Ephb4 Fgfr1 Foxh1 Furin Gng5 Gtf2i Gtf2ird1 Hand1 Hira Ift46 Isl1 Kdm6a Mapk7 Med12 Mef2c Mib1 Ncstn Nkx2-5 Paxip1
Pofut1 Rad9a Rbl2 Rdh10 Rere Smad5 Smg1 T Tbx20 Tbx3 Tbx5 Tgfb2 Tmed2 Tnnt2 Usp9x Wasf2
